Organism: Mus musculus
Source: Gene Ontology annotations
Aspect: biological process
Evidence codes: IBA biological aspect of ancestor; IEA electronic annotation; IMP mutant phenotype; ISO sequence orthology

Genes annotated directly (29):
- Cav1 (caveolin 1, caveolae protein): acts upstream of or within, IMP PMID:11884617
- Cav2 (caveolin 2): acts upstream of or within, IMP PMID:11884617
- Clasp1 (CLIP associating protein 1): involved in, ISO
- Clasp2 (CLIP associating protein 2): involved in, ISO
- Col3a1 (collagen, type III, alpha 1): involved in, IMP PMID:22235340
- Col4a1 (collagen, type IV, alpha 1): involved in, IEA; ISO
- Col6a1 (collagen, type VI, alpha 1): acts upstream of or within, IMP PMID:25158062
- Dag1 (dystroglycan 1): acts upstream of or within, IMP (occurs in future spinal cord) PMID:23217742 | involved in, IEA; ISO
- Ext1 (exostosin glycosyltransferase 1): acts upstream of or within, IMP (part of cell-cell adhesion) PMID:26024086
- Fermt1 (fermitin family member 1): involved in, IMP PMID:24681597
- Fkrp (fukutin related protein): acts upstream of or within, IMP PMID:28039900
- Fktn (fukutin): acts upstream of or within, IMP PMID:29360985
- Flrt2 (fibronectin leucine rich transmembrane protein 2): involved in, IMP PMID:21350012
- Fshr (follicle stimulating hormone receptor): acts upstream of or within, IMP (occurs in seminiferous tubule epithelium) PMID:9811848
- Gas2 (growth arrest specific 2): acts upstream of or within, IMP PMID:27734842
- Hmcn1 (hemicentin 1): involved in, IMP PMID:34504132
- Itgb1 (integrin beta 1 (fibronectin receptor beta)): involved in, IMP PMID:24681597
- Large1 (LARGE xylosyl- and glucuronyltransferase 1): acts upstream of or within, IMP PMID:12140558; IMP PMID:21970971
- Mmp11 (matrix metallopeptidase 11): acts upstream of or within, IMP PMID:18622425
- Phldb1 (pleckstrin homology like domain, family B, member 1): involved in, IBA; IEA; ISO
- Phldb2 (pleckstrin homology like domain, family B, member 2): involved in, IBA; IEA; ISO
- Pmp22 (peripheral myelin protein 22): acts upstream of or within, IMP PMID:16436605
- Pomgnt1 (protein O-linked mannose beta 1,2-N-acetylglucosaminyltransferase): acts upstream of or within, IMP PMID:21970971
- Pomt2 (protein-O-mannosyltransferase 2): acts upstream of or within, IMP PMID:21970971
- Prickle1 (prickle planar cell polarity protein 1): involved in, IMP PMID:33144400
- Pxdn (peroxidasin): involved in, IMP PMID:24895407; IMP PMID:28424209
- Ric8a (RIC8 guanine nucleotide exchange factor A): acts upstream of or within, IMP (occurs in embryo) PMID:21069829
- Spint2 (serine protease inhibitor, Kunitz type 2): acts upstream of or within, IMP (occurs in chorioallantoic placenta) PMID:19592578
- Tfap2a (transcription factor AP-2, alpha): acts upstream of or within, IMP (occurs in cornea) PMID:16186342

Further genes annotated to more specific terms (12):
- Cma1 (chymase 1, mast cell)
- Col8a1 (collagen, type VIII, alpha 1)
- Col8a2 (collagen, type VIII, alpha 2)
- Ctss (cathepsin S)
- Hpn (hepsin)
- Lamb1 (laminin B1)
- Lamb2 (laminin, beta 2)
- Lamb3 (laminin, beta 3)
- Megf9 (multiple EGF-like-domains 9)
- Ntn4 (netrin 4)
- Plod3 (procollagen-lysine, 2-oxoglutarate 5-dioxygenase 3)
- Ramp2 (receptor (calcitonin) activity modifying protein 2)

GO term: basement membrane organization
A process that is carried out at the cellular level which results in the assembly, arrangement of constituent parts, or disassembly of the basement membrane.
Identifier: GO:0071711
Synonyms: basement membrane organisation
Parent terms: is a extracellular matrix organization
Child terms with annotated genes: basement membrane disassembly (3); basement membrane assembly (10)
